Transcription factor: ETV5 (ETS variant transcription factor 5)
Species: Homo sapiens
Database: ChEA3 tissue library, hematopoietic
Content: genes co-expressed with the factor in samples of this tissue

Co-expressed genes (300):
RPL12P20, RP11-758I14.3, RP11-671E7.1, RP11-1180F24.3, C1GALT1P1, SNHG28, ANKRD62P1, RPL29P23, CDC14B, SLC25A1P3, RP11-220H4.2, LAG3, HAS2, CTC-422A18.2, RP11-224O19.4, TLE1P1, RP11-641C17.3, PDCD1LG2, VTI1B, GEM, DIS3, KAT14, RP11-793H13.10, RP11-12D5.5, TSPEAR,
LZTFL1, RP11-179D22.1, RFX3, CXCL17, FMNL3, MTND4P25, HMGN1P28, ZNF91, RP11-200A13.2, OR2D3, RP11-681H10.1, AC136616.1, RP11-335G20.7, HIVEP3, CTC-455F18.3, TBC1D4, ABTB3, TOMM20P4, RP11-133N21.7, MICOS10P2, RP11-644F5.10, PRB3, ESYT3, CYBC1, DIS3L,
TRPM7, RPL35P8, SLED1, TUBB4BP4, NDUFS5P1, LEMD1, KRT8P41, ZNF595, RP11-53I6.1, AC019178.2, RP11-330C7.3, ALDH5A1, MYLK, CTD-2006C1.10, SCGB1D1, ERVFRD-3, RCC2P4, CATSPER2, GTF2IRD2B, NUDT17, SKA2P1, IDS, VN1R17P, ZNF602P, TNPO1P2,
RNF141, NPM1P46, ZNF227, NEK1, KANK1, SLC11A2, POLR2KP1, HSPA8P11, ENOX1, HOXD10, MRPL57P8, CENPC, SELL, RPL13AP, TTPAL, CEP85, RP11-510M2.8, PTPRN, ZNF267, RP11-116B19.2, RP11-83A24.1, FAM171B, UQCRB, ITGB8, EEF1A1P6,
BNC2, AC144568.4, VN1R35P, SYNJ2, ACO1, RP11-386I14.3, PNO1, ZNF264, REDIC1, SLC1A3, TBC1D16, PLAGL1, CLPSL2, SYNPO, AP000275.64, OR52H2P, TMUB2, LRBA, TMEM130, TCF23, PROX1, HESX1, RPS10P5, DZANK1, SLC25A1P5,
RPL36AP15, PEBP1P3, MARK3P1, GS1-124K5.2, ZNF280B, ZNF551, CRYGFP, TOMM20P1, ZC3H12C, RP11-17G11.1, IL1RAPL1, RP3-510O8.3, GAPT, UNGP3, COX7B, TACO1, ZNF112, RP11-471J7.1, TMEM33, CFAP95, RP5-908D6.1, RPSAP63, RP11-1042B17.2, PRORP, SLC39A4,
ADGRG6, RP11-778J16.2, MXRA7, RPS2P7, MKRN9P, ANP32E, HEYL, TINF2, NBAS, ULK2, ZFP37, CTD-3035D6.1, CATSPER3, GS1-124K5.12, ADAM1A, ARHGAP19-SLIT1, RGPD5, DAGLB, BP-2168N6.3, ENTREP3, SCFD1, E2F3P2, AC007318.5, DYNC2LI1, RGS13,
PGM5P4, CGB1, CTB-60B18.23, SERHL2, XRCC6P2, CDK8, AC111200.7, RP1-172N19.3, RPL22P19, PLOD2, NBPF20, ADCYAP1R1, SNX25, EIF5A2P1, PCDH17, IQCF3, PTPN21, UBE2V1P8, PDZD2, RPL15, RIGI, KIF1B, NFASC, RP11-810D13.1, EIF2B4,
IL17RD, SNRPCP9, GOLGA6L22, PSMC1P7, GLB1L2, DLG3, FKBP9, SPATA17, RPL31P35, ERCC2, IRS1, SLC28A2, IFT80, FAM193A, RPL21P122, SKP1P1, ZDHHC8BP, RP11-336N8.3, AC068134.10, CTD-2521M24.13, AC074117.13, POPDC1, XPO5, SDHDP1, SULT2A1,
CNTNAP1, LRRTM1, GRK5, CFL2, ALDOC, AC006548.19, RP1-159A19.3, ITGA10, RNMT, ST8SIA1, ZNF222, RPS23P1, IGSF23, FCF1P2, ANKRD62, AC073264.6, TRIM16L, MOGAT3, AEBP2, ALG8, CFTR, SMAD2, TTLL5, RTTN, HNRNPA3P1,
ARHGEF28, ZDHHC21, CTC-451P13.1, GPLD1, GAL3ST1, MTFMT, ATP6V1G2-DDX39B, CLIC4P1, PLXDC1, MTCYBP14, RPL7AP34, TIMP3, RP11-156P1.2, FHP1, WDR93, EGFL8, SENP7, PPP1CB, MSRB3, EML1, RP11-147I3.1, GHR, ZFP42, ADAM29, RPS27P23,
TSPAN6, CD276, IGLON5, FBXL22, COPZ2, RP11-58K22.2, DASS-161H22.6, TPT1P4, FBXO16, TRAV8-3, NBPF25P, HAUS8, ACTBP7, CX3CL1, TMEM240, GALNT16, XRCC6, CLMP, RP11-301M17.1, RPL7P42, OTUD7B, ACVR2B, AC104843.4, NALF1, ARHGEF4
